# Lowry-Wood Syndrome

Organism: Homo sapiens
Source: Rat Genome Database disease ontology annotations
Evidence codes: IAGP association of genotype and phenotype

Genes annotated directly (1):
- RNU4ATAC (RNA, U4atac small nuclear): IAGP from OMIM

Identifier: DOID:9000632
Synonyms: epiphyseal dysplasia, microcephaly and nystagmus; LWS; multiple epiphyseal dysplasia with microcephaly and retinal dystrophy
Parent terms: is a intellectual disability; is a microcephaly; is a syndrome; is a osteochondrodysplasia; is a Growth Disorders
